Portal fibrosis
Homo sapiens, DisGeNET, all sources

UMLS: C3805083
Class: Disease or Syndrome

Score 0.1 to 0.3 (3):
- ADK (adenosine kinase)
- ABCB4 (ATP binding cassette subfamily B member 4)
- WDR35 (WD repeat domain 35)

Score below 0.1, mostly text-mined (12):
CNR1, ATN1, FN1, GPT, HLA-C, HLA-DRB1, IL1B, MEFV, PKHD1, SPP1, PNPLA3, PDCD1LG2
